Set: G protein-coupled photoreceptor activity
Species: Homo sapiens
Database: Harmonizome dataset GO Molecular Function Annotations 2025
Link: http://amigo.geneontology.org/amigo/term/GO:0008020
Set type: molecular function
Association: gene-molecular function associations from curated gene annotations
Measurement: association by literature curation

Genes (13):
- OPN1SW (opsin 1, short wave sensitive)
- RRH (retinal pigment epithelium-derived rhodopsin homolog)
- OPN1LW (opsin 1, long wave sensitive)
- OPN4 (opsin 4)
- GNAT2 (G protein subunit alpha transducin 2)
- RHOD (ras homolog family member D)
- OPN5 (opsin 5)
- OPN3 (opsin 3)
- OPN1MW3 (opsin 1, medium wave sensitive 3)
- GPR52 (G protein-coupled receptor 52)
- GPR88 (G protein-coupled receptor 88)
- RGL4 (ral guanine nucleotide dissociation stimulator like 4)
- ELOVL4 (ELOVL fatty acid elongase 4)
